Organism: Homo sapiens
Source: miEAA, miRTarBase mature

microRNAs (1):
- hsa-miR-27a-3p

microRNA set: SPICE1
